MP:0008058 abnormal DNA repair
Mus musculus, Enrichr library MGI Mammalian Phenotype 2017

Set type: genes associated with a phenotype

Genes (27):
- Atad5 (ATPase family, AAA domain containing 5)
- Brca2 (breast cancer 2, early onset)
- Cdc14b (CDC14 cell division cycle 14B)
- Chd2 (chromodomain helicase DNA binding protein 2)
- Cops5 (COP9 signalosome subunit 5)
- Ctc1 (CTS telomere maintenance complex component 1)
- Dkc1 (dyskeratosis congenita 1, dyskerin)
- Ercc1 (excision repair cross-complementing rodent repair deficiency, complementation group 1)
- Ercc2 (excision repair cross-complementing rodent repair deficiency, complementation group 2)
- Ercc8 (excision repaiross-complementing rodent repair deficiency, complementation group 8)
- Fen1 (flap structure specific endonuclease 1)
- Hormad1 (HORMA domain containing 1)
- Rif1 (replication timing regulatory factor 1)
- Irf1 (interferon regulatory factor 1)
- Lig4 (ligase IV, DNA, ATP-dependent)
- Neil3 (nei like 3 (E. coli))
- Parp1 (poly (ADP-ribose) polymerase family, member 1)
- Parp2 (poly (ADP-ribose) polymerase family, member 2)
- Pms2 (PMS1 homolog2, mismatch repair system component)
- Pnp (purine-nucleoside phosphorylase)
- Prkdc (protein kinase, DNA activated, catalytic polypeptide)
- Sirt1 (sirtuin 1)
- Polk (polymerase (DNA directed), kappa)
- Terc (telomerase RNA component)
- Trip13 (thyroid hormone receptor interactor 13)
- Trp53bp1 (transformation related protein 53 binding protein 1)
- Xrcc4 (X-ray repair complementing 4)
